Organism: Homo sapiens
Source: CellMarker 2.0
Tissue: Skin
Condition: Extra-Mammary Paget’s Disease

Marker genes (1):
- PTPRC (protein tyrosine phosphatase receptor type C): experiment (PMID 32457396)

Cell type: Immune cell, Skin, Extra-Mammary Paget’s Disease
Cell Ontology: CL:0000738
Papers: The Msi1-mTOR pathway drives the pathogenesis of mammary and extramammary Paget's disease. Cell research 2020 (PMID 32457396)
